Structure: supracarinalis
Species: Danio rerio
Database: Alliance of Genome Resources curated wild-type expression
Identifier: ZFA:0000288
Parent terms: is a muscle; part of trunk musculature
Aspect: zebrafish anatomy

Genes expressed here (3):
- smyhc1 (slow myosin heavy chain 1): (Larval:Day 4, RNA in situ) PMID:18480160
- smyhc2 (slow myosin heavy chain 2): (Larval:Protruding-mouth, RNA in situ) PMID:18480160; (Larval:Day 4, RNA in situ) PMID:18480160; 1 more
- smyhc3 (slow myosin heavy chain 3): (Larval:Day 4, RNA in situ) PMID:18480160
